Compound: norfloxacin
Species: Rattus norvegicus
Database: DrugCentral

Targets (16):
- Gabra1 (gamma-aminobutyric acid type A receptor subunit alpha 1): pIC50 7.7; ion channel
- Gabra2 (gamma-aminobutyric acid type A receptor subunit alpha 2): pIC50 7.7; ion channel
- Gabra3 (gamma-aminobutyric acid type A receptor subunit alpha 3): pIC50 7.7; ion channel
- Gabra4 (gamma-aminobutyric acid type A receptor subunit alpha 4): pIC50 7.7; ion channel
- Gabra5 (gamma-aminobutyric acid type A receptor subunit alpha 5): pIC50 7.7; ion channel
- Gabra6 (gamma-aminobutyric acid type A receptor subunit alpha6): pIC50 7.7; ion channel
- Gabrb1 (gamma-aminobutyric acid type A receptor subunit beta1): pIC50 7.7; ion channel
- Gabrb2 (gamma-aminobutyric acid type A receptor subunit beta 2): pIC50 7.7; ion channel
- Gabrb3 (gamma-aminobutyric acid type A receptor subunit beta 3): pIC50 7.7; ion channel
- Gabrd (gamma-aminobutyric acid type A receptor subunit delta): pIC50 7.7; ion channel
- Gabre (gamma-aminobutyric acid type A receptor subunit epsilon): pIC50 7.7; ion channel
- Gabrg1 (gamma-aminobutyric acid type A receptor subunit gamma 1): pIC50 7.7; ion channel
- Gabrg2 (gamma-aminobutyric acid type A receptor subunit gamma 2): pIC50 7.7; ion channel
- Gabrg3 (gamma-aminobutyric acid type A receptor subunit gamma 3): pIC50 7.7; ion channel
- Gabrp (gamma-aminobutyric acid type A receptor subunit pi): pIC50 7.7; ion channel
- Gabrq (gamma-aminobutyric acid type A receptor subunit theta): pIC50 7.7; ion channel
